detoxification of cadmium ion
Arabidopsis thaliana, Gene Ontology annotations

Any process that reduces or removes the toxicity of cadmium ion. These may include transport of cadmium away from sensitive areas and to compartments or complexes whose purpose is sequestration of cadmium ion.

Identifier: GO:0071585
Parent terms: is a detoxification of inorganic compound; part of stress response to cadmium ion
Child terms with annotated genes: cellular detoxification of cadmium ion (5)
Aspect: biological process
Evidence codes: IDA direct assay; IMP mutant phenotype

Genes annotated directly (6):
- AT3G10890 (Glycosyl hydrolase superfamily protein): acts upstream of or within, IMP PMID:25329733
- CDT1 (cadmium tolerance 1): acts upstream of or within, IDA PMID:19816106
- HIPP20 (Heavy metal transport/detoxification superfamily protein): involved in, IMP PMID:21072340
- HIPP21 (Heavy metal transport/detoxification superfamily protein): involved in, IMP PMID:21072340
- HIPP22 (Heavy metal transport/detoxification superfamily protein): involved in, IMP PMID:21072340
- HMA3 (heavy metal atpase 3): acts upstream of or within, IMP PMID:19036834

Further genes annotated to more specific terms (5):
AT1G02260 CAD1 MYB49 MYB72 PCS2
